positive regulation of protein desumoylation
Drosophila melanogaster, Gene Ontology annotations

Any process that increases the frequency, rate or extent of protein desumoylation. Protein desumoylation is the process in which a SUMO protein (small ubiquitin-related modifier) is cleaved from its target protein.

Identifier: GO:0060189
Parent terms: is a regulation of protein desumoylation; is a positive regulation of protein modification by small protein conjugation or removal
Regulates: positively regulates protein desumoylation
Aspect: biological process
Evidence codes: IMP mutant phenotype

Genes annotated directly (1):
- krz (kurtz): involved in, IMP PMID:28195188
